Disease: nemaline myopathy 8
Species: Xenopus laevis
Database: Alliance of Genome Resources disease annotations
Description: A nemaline myopathy characterized by fetal akinesia or hypokinesia, followed by contractures, fractures, respiratory failure, and swallowing difficulties apparent at birth that has material basis in homozygous or compound heterozygous mutation in the KLHL40 gene on chromosome 3p22.
Identifier: DOID:0110930
Synonyms: NEM8; nemaline myopathy 8, autosomal recessive
Parent terms: is a autosomal recessive disease; is a nemaline myopathy
Evidence codes: IEA electronic annotation

Associated genes (2):
- klhl40.L (kelch like family member 40 L homeolog): implicated via orthology, IEA based on KLHL40 (Hsa)
- klhl40.S (kelch like family member 40 S homeolog): implicated via orthology, IEA based on KLHL40 (Hsa)
